Organism: Homo sapiens
Source: DrugCentral

Targets (16):
- GABRE (gamma-aminobutyric acid type A receptor subunit epsilon): positive allosteric modulator; mechanism of action; ion channel
- GABRA5 (gamma-aminobutyric acid type A receptor subunit alpha5): positive allosteric modulator; mechanism of action; ion channel
- GABRB3 (gamma-aminobutyric acid type A receptor subunit beta3): positive allosteric modulator; mechanism of action; ion channel
- GABRP (gamma-aminobutyric acid type A receptor subunit pi): positive allosteric modulator; mechanism of action; ion channel
- GABRQ (gamma-aminobutyric acid type A receptor subunit theta): positive allosteric modulator; mechanism of action; ion channel
- GABRB2 (gamma-aminobutyric acid type A receptor subunit beta2): positive allosteric modulator; mechanism of action; ion channel
- GABRG3 (gamma-aminobutyric acid type A receptor subunit gamma3): positive allosteric modulator; mechanism of action; ion channel
- GABRA4 (gamma-aminobutyric acid type A receptor subunit alpha4): positive allosteric modulator; mechanism of action; ion channel
- GABRG2 (gamma-aminobutyric acid type A receptor subunit gamma2): positive allosteric modulator; mechanism of action; ion channel
- GABRA3 (gamma-aminobutyric acid type A receptor subunit alpha3): positive allosteric modulator; mechanism of action; ion channel
- GABRD (gamma-aminobutyric acid type A receptor subunit delta): positive allosteric modulator; mechanism of action; ion channel
- GABRA1 (gamma-aminobutyric acid type A receptor subunit alpha1): positive allosteric modulator; mechanism of action; ion channel
- GABRA6 (gamma-aminobutyric acid type A receptor subunit alpha6): positive allosteric modulator; mechanism of action; ion channel
- GABRB1 (gamma-aminobutyric acid type A receptor subunit beta1): positive allosteric modulator; mechanism of action; ion channel
- GABRG1 (gamma-aminobutyric acid type A receptor subunit gamma1): positive allosteric modulator; mechanism of action; ion channel
- GABRA2 (gamma-aminobutyric acid type A receptor subunit alpha2): positive allosteric modulator; mechanism of action; ion channel

Compound: metharbital
